GO term: transforming growth factor beta binding
Species: Bos taurus
Database: Gene Ontology annotations
Description: Binding to TGF-beta, transforming growth factor beta, a multifunctional peptide that controls proliferation, differentiation and other functions in many cell types.
Identifier: GO:0050431
Synonyms: TGF-beta binding; TGFbeta binding
Parent terms: is a growth factor binding; is a cytokine binding
Aspect: molecular function
Evidence codes: IBA biological aspect of ancestor; IEA electronic annotation; ISS sequence or structural similarity

Genes annotated directly (3):
- TGFBR1 (transforming growth factor beta receptor 1): enables, ISS
- ACVR1 (activin A receptor type 1): enables, ISS
- WFIKKN2 (WAP, follistatin/kazal, immunoglobulin, kunitz and netrin domain containing 2): enables, IBA; IEA

Genes annotated directly: enables, IEA (8):
- ACVRL1 (activin A receptor like type 1)
- ENG (endoglin)
- LRRC32 (leucine rich repeat containing 32)
- LTBP1 (latent transforming growth factor beta binding protein 1)
- TGFBR3 (transforming growth factor beta receptor 3)
- TSKU (tsukushi, small leucine rich proteoglycan)
- TWSG1 (twisted gastrulation BMP signaling modulator 1)
- VASN (vasorin)
